microRNA set: regulation of hippo signaling (GO:0035330)
Species: Homo sapiens
Database: miEAA, GO Annotations indirect mature

microRNAs (266):
hsa-miR-4434 hsa-miR-670-5p hsa-miR-19b-1-5p hsa-miR-6893-5p hsa-miR-4649-5p hsa-miR-7151-3p hsa-miR-92b-3p hsa-miR-3187-3p hsa-miR-3925-5p hsa-miR-6787-3p hsa-miR-6807-5p hsa-miR-1471 hsa-miR-5589-3p hsa-miR-6077 hsa-miR-3944-5p hsa-miR-6890-3p hsa-miR-20b-5p hsa-miR-4691-3p hsa-miR-4435 hsa-miR-7113-3p hsa-miR-8485 hsa-miR-498-5p hsa-miR-6843-3p hsa-miR-19b-2-5p hsa-miR-1972
hsa-miR-3117-5p hsa-miR-302a-3p hsa-miR-939-3p hsa-miR-483-5p hsa-miR-454-3p hsa-miR-612 hsa-miR-3917 hsa-miR-4699-3p hsa-miR-363-3p hsa-miR-4732-3p hsa-miR-3617-5p hsa-miR-1913 hsa-miR-106b-5p hsa-miR-6506-5p hsa-miR-4755-5p hsa-miR-451b hsa-miR-98-5p hsa-miR-4793-3p hsa-miR-4659b-3p hsa-miR-619-5p hsa-miR-329-3p hsa-miR-1304-3p hsa-miR-4516 hsa-miR-372-3p hsa-miR-143-5p
hsa-miR-25-3p hsa-miR-7850-5p hsa-miR-6829-3p hsa-miR-4252 hsa-miR-4666a-5p hsa-miR-512-3p hsa-miR-4707-3p hsa-miR-5001-5p hsa-miR-622 hsa-miR-589-5p hsa-miR-6504-3p hsa-miR-6791-3p hsa-miR-3658 hsa-miR-4319 hsa-miR-18a-3p hsa-miR-185-3p hsa-miR-216a-5p hsa-miR-6813-5p hsa-miR-208b-3p hsa-miR-192-3p hsa-miR-520d-3p hsa-miR-7150 hsa-miR-5589-5p hsa-miR-526b-3p hsa-miR-302c-3p
hsa-miR-409-3p hsa-miR-155-5p hsa-miR-4505 hsa-miR-519d-3p hsa-miR-4488 hsa-miR-10a-5p hsa-miR-6894-5p hsa-miR-542-3p hsa-miR-215-5p hsa-miR-218-5p hsa-miR-302e hsa-miR-4736 hsa-miR-3152-5p hsa-miR-25-5p hsa-miR-362-3p hsa-miR-6131 hsa-miR-6808-5p hsa-miR-5189-5p hsa-miR-4768-3p hsa-miR-204-5p hsa-miR-3176 hsa-miR-623 hsa-miR-520b-3p hsa-miR-615-5p hsa-miR-92a-3p
hsa-miR-5001-3p hsa-miR-4497 hsa-miR-3184-5p hsa-miR-4498 hsa-miR-1227-3p hsa-miR-4659a-3p hsa-miR-4713-5p hsa-miR-1229-3p hsa-miR-532-3p hsa-miR-6849-3p hsa-miR-301a-3p hsa-miR-208a-3p hsa-miR-21-5p hsa-miR-181a-5p hsa-miR-4763-3p hsa-miR-125b-5p hsa-miR-5703 hsa-miR-548s hsa-miR-4774-3p hsa-miR-4295 hsa-miR-588 hsa-miR-7156-3p hsa-miR-5697 hsa-miR-4307 hsa-miR-658
hsa-miR-4438 hsa-miR-3936 hsa-miR-345-3p hsa-miR-330-5p hsa-miR-4722-5p hsa-miR-6124 hsa-miR-302d-3p hsa-miR-4312 hsa-miR-4449 hsa-miR-6779-5p hsa-miR-940 hsa-miR-3688-3p hsa-miR-3938 hsa-miR-5787 hsa-miR-5584-3p hsa-miR-3187-5p hsa-miR-4258 hsa-miR-4297 hsa-miR-6882-3p hsa-miR-1827 hsa-miR-33a-3p hsa-miR-148a-5p hsa-miR-375-3p hsa-let-7a-5p hsa-miR-6736-3p
hsa-miR-891a-3p hsa-miR-211-5p hsa-miR-520a-3p hsa-miR-31-5p hsa-miR-22-3p hsa-miR-664b-3p hsa-miR-3605-5p hsa-miR-106a-5p hsa-miR-3663-5p hsa-miR-302f hsa-miR-508-5p hsa-miR-3922-3p hsa-miR-6836-3p hsa-miR-5698 hsa-miR-2116-3p hsa-miR-6832-3p hsa-miR-2052 hsa-miR-17-5p hsa-miR-499a-5p hsa-miR-219b-3p hsa-miR-4746-5p hsa-miR-122-5p hsa-miR-765 hsa-miR-3666 hsa-miR-4696
hsa-miR-302b-3p hsa-miR-5006-3p hsa-miR-6165 hsa-miR-301b-3p hsa-miR-6860 hsa-miR-520c-3p hsa-miR-1228-5p hsa-miR-6720-5p hsa-miR-367-3p hsa-miR-6510-5p hsa-miR-212-5p hsa-miR-504-3p hsa-miR-1285-3p hsa-miR-6515-5p hsa-miR-326 hsa-miR-5004-3p hsa-miR-4486 hsa-miR-6729-5p hsa-miR-766-5p hsa-miR-2355-5p hsa-miR-125a-5p hsa-miR-4492 hsa-miR-4748 hsa-miR-4716-5p hsa-miR-5089-5p
hsa-miR-1253 hsa-miR-6499-3p hsa-miR-4464 hsa-miR-4668-5p hsa-miR-561-5p hsa-miR-3121-5p hsa-miR-4783-3p hsa-miR-192-5p hsa-miR-5681a hsa-miR-4690-5p hsa-miR-5581-5p hsa-miR-93-5p hsa-miR-3148 hsa-miR-1303 hsa-miR-128-3p hsa-miR-762 hsa-miR-4781-3p hsa-miR-766-3p hsa-miR-661 hsa-miR-2114-5p hsa-miR-5693 hsa-miR-150-5p hsa-miR-423-5p hsa-miR-10b-5p hsa-miR-6512-3p
hsa-miR-6878-3p hsa-miR-324-3p hsa-miR-4281 hsa-miR-373-3p hsa-miR-520h hsa-miR-32-5p hsa-miR-562 hsa-miR-20a-5p hsa-miR-378g hsa-miR-6744-3p hsa-miR-130a-3p hsa-miR-19a-5p hsa-miR-7703 hsa-miR-2392 hsa-miR-186-3p hsa-miR-6770-5p hsa-miR-4731-5p hsa-miR-4650-5p hsa-miR-4264 hsa-miR-3922-5p hsa-miR-6085 hsa-miR-520e-3p hsa-miR-6875-3p hsa-miR-1207-5p hsa-miR-6778-3p
hsa-miR-4795-5p hsa-miR-4776-3p hsa-miR-641 hsa-miR-130b-3p hsa-miR-193b-3p hsa-miR-455-5p hsa-miR-4757-5p hsa-miR-4701-5p hsa-miR-520g-3p hsa-miR-596 hsa-miR-2276-3p hsa-miR-6848-3p hsa-miR-7154-3p hsa-miR-4443 hsa-miR-6796-3p hsa-miR-4755-3p
